MP_DECREASED_OSTEOBLAST_PROLIFERATION
Mus musculus, MSigDB 2026.2.Mm, Mammalian Phenotype Ontology

reduction in the expansion rate of osteoblasts by cell division; osteoblasts are skeletogenic cells that secrete osteoid, are capable of producing mineralized (hydroxyapatite) matrix, are located adjacent to or within osteoid tissue, and arise from the transformation of a preosteoblast cell

Exact source: MP:0030439

Members (8):
Tnni2, Cthrc1, Mtnr1a, Itln1, Fzd9, Irs1, Sh3pxd2b, Runx3
